Set: MP:0003816 abnormal pituitary gland development
Species: Mus musculus
Database: Enrichr library MGI Mammalian Phenotype 2017
Set type: genes associated with a phenotype

Genes (10):
- Foxc1 (forkhead box C1)
- Hes1 (hes family bHLH transcription factor 1)
- Insm1 (insulinoma-associated 1)
- Lhx3 (LIM homeobox protein 3)
- Nbea (neurobeachin)
- Nkx2-1 (NK2 homeobox 1)
- Nog (noggin)
- Pitx2 (paired-like homeodomain transcription factor 2)
- Prop1 (paired like homeodomain factor 1)
- Trh (thyrotropin releasing hormone)
